# magnesium ion binding

Organism: Aspergillus nidulans FGSC A4
Source: Gene Ontology annotations
Aspect: molecular function
Evidence codes: IBA biological aspect of ancestor; IEA electronic annotation; ISS sequence or structural similarity

Binding to a magnesium (Mg) ion.

Genes annotated directly (2):
- cdc123 (cell proliferation protein CDC123): enables, IEA; ISS
- ANIA_00271 (bifunctional dITP/dUTP diphosphatase): enables, IBA; IEA

Genes annotated directly: enables, IBA (9):
panB, ANIA_00042, ANIA_06035, ANIA_10429, ANIA_03252, ANIA_09314, ANIA_01594, ANIA_05672, ANIA_02525

Genes annotated directly: enables, IEA (53):
- adB (adenylosuccinate synthase)
- agm1 (phosphoacetylglucosamine mutase PCM1)
- AN4914
- ANIA_00395 (inorganic diphosphatase ippB)
- ANIA_00692 (Ygr210 GTPase family protein)
- ANIA_00804 (tRNA guanylyltransferase)
- ANIA_00874 (polynucleotide adenylyltransferase PAP1)
- ANIA_00889 (GTP-binding protein Obg)
- ANIA_01003 (isocitrate dehydrogenase (NAD(+)) IDH2)
- ANIA_01965 (ribose phosphate diphosphokinase subunit prs2)
- ANIA_02011 (aminophospholipid-translocating P4-type ATPase DNF3)
- ANIA_02244 (putative GTP binding protein (Gtp1))
- ANIA_02793 (3-isopropylmalate dehydrogenase B)
- ANIA_02999 (isocitrate dehydrogenase (NADP(+)) idpA)
- ANIA_03169 (ribose phosphate diphosphokinase subunit prs3)
- ANIA_03373 (Y-family DNA polymerase)
- ANIA_03748 (ATP phosphoribosyltransferase)
- ANIA_03909 (putative DNA damage repair protein Mus42)
- ANIA_04080 (GTP-binding protein RBG1)
- ANIA_04086 (phenylalanine--tRNA ligase subunit beta)
- ANIA_04345 (thiamine pyrophosphate-binding protein)
- ANIA_04678 (DNA-directed DNA polymerase eta)
- ANIA_04822 (putative tartrate dehydrogenase)
- ANIA_04956 (acetolactate synthase catalytic subunit)
- ANIA_05518 (translation initiation/elongation factor MRX8)
- ANIA_05620 (putative DNA polymerase iota)
- ANIA_05790 (isocitrate dehydrogenase (NAD(+)) subunit 1)
- ANIA_05865 (putative GTPase NOG1)
- ANIA_06112 (aminophospholipid-translocating P4-type ATPase DRS2)
- ANIA_06140 (protein npgA)
- ANIA_06614 (aminophospholipid-translocating P4-type ATPase NEO1)
- ANIA_06711 (ribose phosphate diphosphokinase subunit PRS1)
- ANIA_07000 (succinate--CoA ligase (GDP-forming) subunit beta)
- ANIA_07043 (protein pptB)
- ANIA_08396 (indolepyruvate decarboxylase pdcB)
- ANIA_09407 (fatty acid synthase subunit fasA)
- ANIA_10170 (YchF/Obg family ATPase)
- ANIA_10214 (indolepyruvate decarboxylase family protein)
- ANIA_10472 (bifunctional hydroxyethylthiazole kinase/thiamine-phosphate diphosphorylase)
- ANIA_10808 (putative thiamine pyrophosphate enzyme)
- bioDA (adenosylmethionine-8-amino-7-oxononanoate aminotransferase)
- cyaA
- enoA
- fen1 (multifunctional nuclease RAD27)
- ipp1 (inorganic diphosphatase IPP1)
- isn1 (IMP 5'-nucleotidase)
- leu2A (3-isopropylmalate dehydrogenase LEU2)
- lysB (homoisocitrate dehydrogenase)
- pdcA
- pgmB
- pkiA
- pkiB
- stcJ

Identifier: GO:0000287
Synonyms: magnesium binding; Mg binding
Parent terms: is a metal ion binding
